Set: G141
Species: Homo sapiens
Database: Harmonizome dataset Klijn et al., Nat. Biotechnol., 2015 Cell Line Gene Expression Profiles
Description: cell line derived from brain (Klijn et al., Nat. Biotechnol., 2015)
Set type: cell line
Association: gene-cell line associations by differential expression of gene across cell lines
Measurement: gene expression by RNA-seq

High expression (493):
RABAC1, ZNF526, GPAM, ERF, DRC9, LRFN3, SNORD74, LOC100132272, RNF146, LOX, UBE2M, SIM2, GSK3A, MZF1, PCDHGB7, OPN1SW, SACK1D, AP2M1, CIC, PLOD2, TTK, ZNF324B, TMEM158, ZNHIT6, ALG3,
RABGGTB, ZNF827, DSE, PCDHGB2, GPX8, RIN1, CCNB3, CENPW, ZNF446, KDELR2, CEP89, TMED9, COL5A3, SSC5D, ENG, B4GALT7, FXYD5, PGF, PODNL1, PCDHGC5, LIN37, PDCD5, GPR135, SERPINH1, SSR3,
PCDHGA5, LOXL3, DMAC2, PCDHGB6, PCDHGA7, PCDHGA1, PCDHGB3, PCDHGC4, SUPT5H, MEGF8, PCDHGA6, PCDHGA4, PCDHGA11, PCDHGA8, PCDHGB1, SH3BP5L, PCDHGA3, DLGAP4, LMLN, PCDHGA2, PCDHGA10, PCDHGA9, NT5DC2, PCDHGB4, CRISPLD2,
CENPBD2P, PCDHB9, PPIC, PCDHGA12, ZNF574, TPM2, COL5A1, NAV1, ABCF3, COL6A2, COL6A1, B3GALT6, PCDHGB5, COLGALT1, SEC16B, TPM4, CENPL, POFUT1, PCDHGC3, AP5S1, TLN1, FAAP24, SNORD17, TOR1B, SURF4,
CKAP4, ZNF587, CERCAM, MARCKS, TBC1D10B, GOLIM4, TTYH3, HTRA2, CSF1R, TYW3, DEPDC1, FBXL18, GPATCH1, TGFBI, LPP-AS2, NEXN, MYLK2, PSMC4, MED29, P3H3, PAF1, WDR62, DSN1, SWI5, PROSER3,
VEPH1, FLNC, ZHX3, TPX2, TMEM201, SAMD4B, RIN2, PAX6, GLT8D2, COL7A1, DYRK1B, ARHGEF1, GPR176, ROPN1L, NEXN-AS1, CHST12, ARL9, EMILIN2, SNX3, CALU, SLC22A4, UCKL1-AS1, TRIM41, DAGLB, FITM2,
MAN1B1, TBC1D13, SLC19A1, BICRA, DMWD, SNORD45A, PLPPR2, ASPM, POFUT2, P2RX6, PSMD2, IL11, KIF26B, TRIO, B3GNT9, P3H1, SRM, MYL9, CCDC107, FRMD6, RCN1, SACS, SNORD45B, PGM3, STC2,
CCDC18, LOC100288152, NFIX, KIF20A, GADD45GIP1, ICMT, ZNF787, PSRC1, RUNX2, DHX29, ADISSP, TRIM28, POTEI, GPR68, OPA3, ODF2, CHPF2, INO80E, ZNF584, DPY19L3, TENT4A, LOC100506634, ULBP2, ZNF335, ZNF618,
MRPS12, LOC220729, ULBP3, TAGLN, SNORD45C, PRKCSH, PLAA, DCBLD1, RNF216, LOC644762, SYDE1, TAX1BP3, HBS1L, UBE2MP1, AVEN, P4HA2, FBN1, NCLN, AURKA, DNAJC25, PIGO, DRP2, GOPC, SNORD18C, RRBP1,
DAP, FKBP14, AHDC1, MFSD1, POTEJ, TSPYL1, WIZ, NFKBIB, UQCRFS1, STAB1, RBM42, SCYL1, CDIPT, SERPINE1, COL5A2, C5orf34, SPDL1, SEC24D, CENPE, CDK20, PAGR1, SNORD119, SNX21, LIAT1, MELK,
ZNF565, MB21D2, MIR671, TIMM22, DPYSL3, ITGA5, ASCC3, YIPF5, KIF14, THAP8, LOC100132356, GFPT2, CC2D1B, PLEKHG2, TSPYL4, ZNF444, PLXDC1, CDK19, KLHL17, APMAP, ARFGAP1, CHST14, ASB6, INAFM1, LOC100130548,
LOC100131691, COL27A1, MN1, KDELR3, TP53TG5, RER1, ZNF324, CAMTA2, CSF1, CEP41, CPOX, MIR22HG, TM9SF4, AMPD2, MIR1825, ZNF548, SNORA71C, FMNL3, ICE1, AP1M1, AMIGO1, SLC35E1, GMPPA, HYCC1, RGS3,
SMC4, DDR2, OTULINL, ARHGAP24, CTDNEP1, ALKBH6, ARF4, CREB3L1, LOC100506486, XXYLT1, OTULIN, P3H4, VANGL1, PRR7, DNM1, SIRT2, POLR1E, IMPDH1, TMEM45A, RTL8C, DFFA, ANXA6, CDC42EP1, P2RX5-TAX1BP3, LAMA2,
SLC9A3, LNP1, ZBTB47, GAS2L1, GOLGA2, SAP30L-AS1, SH3BP4, TBC1D23, SCG5, SELENOM, CNN3, GTF3C6, PIF1, ZSCAN22, NECAB3, TBCB, SPEG, SNORD75, NDST1, PFN1, CALD1, SRRM3, GNAI2, COPS8, SOCS3,
FASTK, DHX34, COL16A1, ATPSCKMT, ENPP1, PAIP1, EID2B, DZIP1L, ERFE, RTL8B, HAUS5, POP4, HHIPL2, MED10, ZMPSTE24, UBE2C, SIL1, LAMC1, MTCL3, NID2, WDR70, SCARF2, UQCC1, NUDT19, NADK2,
BRD4, XYLT2, SDF4, TTLL11, ANKFY1, MAP3K7CL, NAALAD2, MUM1, RFLNB, ANKRD13C, HM13, EVA1B, SIN3B, VASN, SPARC, GORAB, SNORD43, FLOT1, CCDC80, MIR23AHG, MIR324, FBXO42, SAMD11, PELO, SNHG28,
DNAJB4, GALNT10, DRC8, THBS1, MEPCE, SNORD12B, C21orf58, PIMREG, NDUFAF2, GBP1, LAMB1, COPZ2, LOC124685, TMED7-TICAM2, OAF, NCOA5, MTCL2, YIPF2, GBA1LP, L3HYPDH, FNDC5, FANCG, PLOD1, TMEM161A, VCAN,
ZNF337, CREB3, MAGED1, TMEM44, FKBP7, LOC100128164, FBRS, GARIN1A, DLX2, COL4A2, DROSHA, LZTR1, TXNDC15, MPV17L2, POGLUT3, CEP57L1, EIF5A2, PHF23, SMG6, CIZ1, SLC39A13, ACOT8, MEGF6, DOK1, RIPOR3,
ECHDC1, ZNF404, SYNPO, ARSK, B3GLCT, TIMM50, VAMP3, PRRC1, BTBD19, ZNF17, SHISA4, CARD6, LOC100510710, ZBTB17, CSRP1, TOR1AIP1, BDNF-AS, RRAGA, LSG1, AOX1, MIP, DGCR11, ARHGEF40, KIF24, FAM89B,
NXT2, NAA38, BABAM1, DEPP1, PLK1, TRIM52, CLSTN1, USP13, ADAMTS6, FBXL19-AS1, ZNF771, P4HA1, SPATC1L, ZSWIM1, STARD4-AS1, MGME1, LINC02878, PSMD8

Low expression (481):
XIAP, ZWINT, STK26, CISD1, GPD1, STAG2, PMEL, TP73, NPEPPS, LOC728613, TMEM102, EHHADH-AS1, TMED3, C2orf42, NAPSA, NAXD, MRPL45P2, ZDHHC11B, ACBD4, TNFRSF11A, SPARCL1, LCT, MIF4GD, LOC100506114, ZFHX2,
PPTC7, FGF11, MGAT4A, DYDC2, SH3BP1, CTC1, C1QL3, SLC18B1, EMC10, ALG1L2, PPFIBP2, MYH3, GARIN5A, CPLX1, TCP10L, ROCK1P1, RAD51L3-RFFL, CIMAP2, TRPM7, EPS15, LGALS8, DMC1, CLUHP3, AP1G2, PKD1L3,
ADAP2, VPS29, RNF32-DT, CRHR1, NF1, RFFL, PLEKHB1, RTN3, LOC100289495, RPL24, TRAPPC9, BICDL1, INPP5B, ZBTB11-AS1, RASSF3, RAB3IP, EHHADH, CYSTM1, DLL4, LOC100506379, ESCO1, PPP2R5A, NYNRIN, TMEM191A, FES,
COG2, MBNL3, LOC400590, RNF19B, SDHAP3, CFAP70, TES, STAMBP, INSR, TSGA10, RANBP17, LOC728730, ERP29, IMPA2, RMND5B, DHRS1, PTAFR, SPAST, MOAP1, GDF15, SLC37A4, STX18-AS1, STAT6, ABLIM2, PCCB,
NAT14, EML2-AS1, PCF11, CARMIL3, NFATC3, CNNM3, MIR4263, ARMH1, KNDC1, ZNF488, DNAH14, ZSCAN12P1, TOMM20L, SDHAF2, TMC7, BLOC1S5, EXOC6, NADSYN1, CEBPZOS, UNC5CL, AKTIP, NIPA1, RIMKLA, CERS4, NPC1L1,
ARF2P, NAE1, FGD3, LOC100294145, ZNF664, ZNF664-FAM101A, C2orf68, FGD4, SLC60A1, RNASEH1-DT, SDHAF3, MDM2, LYSET, FOXN2, TBC1D22B, PIPOX, PLEKHA7, AOC3, FN3K, ECI1, COLEC11, PARD6A, HHEX, MMACHC, AFTPH, TM7SF2,
VRK2, GP6, CDC42SE2, TSLIG2, MINAR1, KLHL13, ZNF641, SAMD10, PRXL2A, ZFYVE28, IST1, TERF2, TFCP2L1, CNOT11, CLTRN, EPB41L5, ZNF652, RNF43, NUP210, FDXR, GGPS1, TSPAN14, RND2, EZR, ZNF846,
CSTPP1, SOCS7, BLTP3A, N4BP3, FANCL, COASY, LOC100293044, NANOS1, LGALS8-AS1, EIF1AD, KHK, EFCAB13, GMCL1, PPM1B, GPAT2, MELTF, FOXK2, RBFOX3, SCD, LTBR, TMC5, ALDH5A1, PIK3CB, GJD3, MUC20,
LHPP, HAS3, BMP8B, HEATR4, TMEM232, RNPEPL1, EIF2D, CAMKK2, H1-0, TRPV4, RIOX1, NBPF3, LRRC56, LRRC20, IQANK1, LOC400927, IQCB1, ATP6V0A1, TMEM38A, ACRBP, LINC00847, INSIG2, POLR2D, MCF2L, PHOSPHO2,
GPLD1, FAM222B, NBEAL2, SMPDL3B, METTL2A, CAMSAP3, EPN3, ADAM1A, SLC27A5, PLAGL1, CFAP221, CLMN, TRIM37, C1orf198, ACTR3C, CYP27B1, RAB11A, TRUB1, ATPAF1, B3GNT2, EPHA10, DHRS13, PRKCZ, IER3, CDH4,
FLOT2, LINC01816, TOB1-AS1, SRRM5, FGD5, SLBP, EEF1E1-BLOC1S5, DNAJA4, TMCC1, TRIT1, LOC284837, RALGPS1, MBP, RB1, SLC5A4, FDFT1, GRIN1, SLC67A2, DRC12, RPS6KA1, LOC728715, RTBDN, LRRC61, LOC728323, WWP2,
BKGD, PWWP2B, LYRM9, S100A14, EPB41, TEC, RESF1, RDM1, ZNF544, TTN-AS1, FAHD2CP, COIL, NPPA, AK7, CNBD2, NCK1, KCNMB4, HMCES, SBF2-AS1, HOOK1, DCLRE1A, RASGRF1, SLC25A4, ESPN, TMEM170A,
GMDS-DT, LOC113230, TFB1M, ARID3C, MKRN2OS, KRABD5, FCSK, TMTC4, XKR8, C6orf52, TLK1, AGBL5, DUSP22, RUNDC3B, DENND1C, RAB11FIP1, KRAS, IGDCC4, CYP2R1, LDAF1, RAB3D, LTA4H, GREP1, LRRC57, MFSD6,
LINC00663, HEATR5B, MSL2, FYCO1, SMARCD2, SLC15A2, ANGEL2, PEX11G, CNNM3-DT, HIBCH, CEP63, C2orf15, LOC646021, CYB5B, MT-TP, SUDS3, DENND11, ACSL3, ZNF232, NSUN4, TMEM41B, USP37, C22orf39, TRAPPC6A, GRB7,
WDSUB1, MUC4, RPGRIP1, RGS11, LOC202181, INTS2, TMEM128, TOP6BL, PEX1, MIR4720, CFAP298, PHYKPL, PARD6B, TINCR, RNF149, CD9, LOC100335030, LOC100287497, RNF10, ZNF320, IPO8, PPFIA1, ZNF467, NUDT7, RADX,
LINC02210, MPIG6B, ZNF428, SLC48A1, RHPN1, GABARAPL2, ITGB7, LNX2, TFG, ORC4, PLS1, RSPH1, HIP1R, PLD6, CHRNA3, BRD7, NRARP, ABHD14B, PRR15L, KLHL28, ZDHHC11, STK38L, GPR179, ISG20, GSDMA,
ERG28, SACK1E, GNG7, LOC100507501, SYCE1L, ASRGL1, DYNLL2, TMC8, LRPPRC, MGC16275, PFKFB1, SUMO2, MYO1D, ATG9B, DLEC1, UTP18, AP1S3, NHLRC4, TPD52, MMRN2, LOC100130746, GRTP1, TLR9, MAK, GIT1,
DEF6, MEAF6, CAMKMT, GLIPR1L1, CHTF8, GCH1, GSKIP, MCM3, EAF1, TRIM11, SVIP, BCAS3, PATZ1, H4C3, PSD, MIEN1, COXFA4L3, F11R, PTK2B, CDK18, PIGF, SPPL3, LOC100507258, TRIAP1, CFD,
PHOSPHO2-KLHL23, SREBF2, CBLN3, DNASE1L2, PAIP2B, KCNN1, HYKK, TTC39A, ADAM22, CTSV, PHKA1, KANSL1, NOXA1, EEF1G, MAIP1, IRAK1BP1, JAG2, VAC14, PTPN6, SMIM45, MMAB, C2orf69, NKPD1, ODAD1, DIP2B,
SLC37A1, COX14, MTMR14, C10orf143, RPS6KA5
